# regulation of secretion

Organism: Sus scrofa
Source: Gene Ontology annotations
Aspect: biological process
Evidence codes: IBA biological aspect of ancestor; IEA electronic annotation; ISS sequence or structural similarity

Any process that modulates the frequency, rate or extent of the controlled release of a substance from a cell or a tissue.

Genes annotated directly (2):
- TNF (tumor necrosis factor): involved in, IEA
- MYO6 (myosin VI): involved in, IEA; ISS

Genes annotated directly: involved in, IBA (4):
- ICA1 (islet cell autoantigen 1)
- ICA1L (islet cell autoantigen 1 like)
- PTPRN (protein tyrosine phosphatase receptor type N)
- PTPRN2 (protein tyrosine phosphatase receptor type N2)

Further genes annotated to more specific terms (295):
AACS, ABCA12, ABCC8, ABCG1, ACSL3, ADAM9, ADCY5, ADCY8, ADCYAP1, ADRA2A, ADRA2C, ADTRP, ALDOA, ALOX12B, ALOX5, ANG, ANXA1, AP1G1, APBB3, APOE, AQP1, ARF6, ARRB1, ATP13A2, ATP9A,
AVPR1B, BAIAP3, BGLAP, BLK, BMP2, BRSK2, C1QTNF1, C1QTNF3, C2CD2L, CACNA1C, CACNA1F, CACNA1G, CACNA1I, CACNA2D1, CACNG4, CAPN10, CARTPT, CBARP, CCKAR, CCL5, CCN3, CCR2, CD177, CD2AP, CD74,
CD84, CELA2, CES1, CHD7, CHGA, CHMP2A, CORIN, CPLX1, CRH, CRHBP, CRHR1, CRY1, CRY2, CSPG5, DNAJC1, DOC2A, DOC2B, DOC2G, DRD2, DRD3, DRD4, DTNBP1, DVL1, EDN1, EFNA5,
EGF, ERBB3, ERP29, EXPH5, F1RTW1, F2R, F2RL1, FBXO45, FERRY3, FES, FGD4, FGF10, FGG, FGR, FOXO1, FRMD4A, G6PC2, GAL, GALR1, GCG, GGCX, GHRL, GHSR, GIP, GJA1,
GNAQ, GOLPH3L, GPER1, GPR151, GPR158, GRP, HADH, HAP1, HCRT, HFE, HIP1R, HMGCR, HNF4A, HTR1A, HTR1B, HTR2C, HYAL3, IER3IP1, IFNG, IL1A, IL1B, IL1RAPL1, IL6, INHA, INHBA,
INHBB, INS, IRS1, IRS2, ISL1, ITGB2, KCNB1, KCNJ11, KCNK9, KCNQ1, KRT20, LAMP1, LEP, LGI3, LOC100625711, LRRC8A, LRRK2, MC5R, MCTP1, MCTP2, MCU, MICAL1, MIF, MLXIPL, MTNR1B,
MYO18A, NEUROD1, NEUROG1, NKX3-1, NLGN1, NMB, NNAT, NOS2, NOTCH1, NPVF, NPY, NR1D1, NR1H3, NR1H4, OPRK1, OPRM1, OR51E2, P2RX7, P2RY2, P3H1, PASK, PDX1, PIM3, PLA2G10, PLA2G3,
PLA2G6, PLA2R1, PNKD, POFUT3, POFUT4, PPARG, PPIA, PPID, PPP3CB, PREPL, PRKCG, PRKN, PRL, PTPN23, RAB11FIP3, RAB15, RAB21, RAB27A, RAB27B, RAB2B, RAB33B, RAB37, RAB3A, RAB3D, RAB5A,
RAB9A, RALA, RAP1A, RAPGEF4, RBP4, RFX3, RFX6, RHBDF1, RHBDF2, RIC1, RIMS1, RIMS3, RPH3A, RPH3AL, RSAD2, RUFY4, SCG5, SDC1, SEPTIN1, SEPTIN4, SEPTIN5, SERGEF, SIRT4, SIRT6, SLC2A2,
SLC8B1, SLC9B2, SNAPIN, SNCA, SNF8, SNX4, SOX11, SOX4, SPHK2, SPP1, SRI, SRRM3, SSTR2, SSTR3, SSTR5, STAM, STX4, STXBP1, STXBP3, STXBP4, SV2B, SV2C, SYK, SYT1, SYT10,
SYT11, SYT12, SYT13, SYT2, SYT3, SYT4, SYT5, SYT7, SYT8, SYT9, SYTL4, TCF7L2, TFAP2B, TFF2, TFR2, TGFB1, TGFB2, TGFB3, TIFAB, TLR2, TLR4, TM7SF3, TMED10, TMEM181, TNFRSF11A,
TNFRSF1A, TNFRSF1B, TNFSF11, TP53, TPCN2, TREM2, TRPM5, TRPV4, TSPOAP1, UCN, UNC13D, VAMP7, VAMP8, VPS18, VPS4A, VPS4B, WNK3, WNT7A, ZBED6, ZP3

Identifier: GO:0051046
Parent terms: is a regulation of transport
Regulates: regulates secretion
Child terms with annotated genes: regulation of peptide secretion (93); regulation of icosanoid secretion (9); regulation of excretion (2); regulation of saliva secretion (5); positive regulation of secretion (147); negative regulation of secretion (70); regulation of gastric acid secretion (3); regulation of mucus secretion (2); regulation of pancreatic juice secretion (2); regulation of bile acid secretion (1); regulation of lactation (1); regulation of secretion by cell (275)
